Organism: Homo sapiens
Source: DSigDB
Evidence: approved drug, PubChem bioassay activity

Targets (8):
- CYP1A2 (cytochrome P450 family 1 subfamily A member 2)
- CYP2C9 (cytochrome P450 family 2 subfamily C member 9)
- CYP2D6 (cytochrome P450 family 2 subfamily D member 6 (gene/pseudogene))
- CYP3A4 (cytochrome P450 family 3 subfamily A member 4)
- ITGA2B (integrin subunit alpha 2b): IC50 5.0 uM
- ITGB3 (integrin subunit beta 3): IC50 5.0 uM
- PTGS1 (prostaglandin-endoperoxide synthase 1): IC50 4.192 uM
- PTGS2 (prostaglandin-endoperoxide synthase 2): IC50 2.4 uM

Compound: aspirin
